TRERF1 (transcriptional regulating factor 1)
Homo sapiens, TransmiR v3, ChIP-seq

Level 1: binding at a predicted promoter (2):
hsa-mir-12136 hsa-mir-7-3
